Macrovipera lebetinus: curated Gene Ontology annotations
Source: UniProt-GOA
Evidence codes: EXP inferred from experiment; IDA direct assay; ISS sequence or structural similarity; TAS traceable author statement

5'-nucleotidase activity (molecular function, GO:0008253)
- W8EFS0 (Snake venom 5'-nucleotidase): enables, EXP PMID:25434533

ADP phosphatase activity (molecular function, GO:0043262)
- W8E7D1 (Venom phosphodiesterase): enables, EXP PMID:25079051
- W8EFS0: enables, EXP PMID:25434533

L-amino-acid oxidase activity (molecular function, GO:0001716)
- P81375 (L-amino-acid oxidase): enables, EXP PMID:16828829

L-phenylalaine oxidase activity (molecular function, GO:0106329)
- P81375: enables, EXP PMID:16828829

calcium ion binding (molecular function, GO:0005509)
- P83255 (Snake venom metalloproteinase fibrolase): enables, TAS PMID:1926182

growth factor activity (molecular function, GO:0008083)
- P25428 (Venom nerve growth factor): enables, IDA PMID:19463841

magnesium ion binding (molecular function, GO:0000287)
- P83255: enables, TAS PMID:1926182

metalloendopeptidase activity (molecular function, GO:0004222)
- P83255: enables, IDA PMID:1926182

metalloendopeptidase inhibitor activity (molecular function, GO:0008191)
- P25428: enables, ISS

vascular endothelial growth factor receptor binding (molecular function, GO:0005172)
- P0CJ33 (Snake venom vascular endothelial growth factor toxin IC1): enables, IDA PMID:19695228

cell adhesion (biological process, GO:0007155)
- P83253 (Disintegrin lebein-1-alpha): involved in, TAS PMID:11343790
- P83254 (Disintegrin lebein-1-beta): involved in, TAS PMID:11343790

negative regulation of blood coagulation (biological process, GO:0030195)
- P83253: involved in, TAS PMID:11343790
- P83254: involved in, TAS PMID:11343790

proteolysis (biological process, GO:0006508)
- P83255: involved in, IDA PMID:1926182

regulation of blood coagulation (biological process, GO:0030193)
- P83255: involved in, TAS PMID:1926182

extracellular region (cellular component, GO:0005576)
- P81375: located in, EXP PMID:16828829
- W5XCJ6 (Snaclec lebecin subunit beta): located in, EXP PMID:24814013
- P0CJ33: located in, IDA PMID:19695228
- P83253: located in, EXP PMID:11343790
- W8E7D1: located in, EXP PMID:25079051
- W5XDM0 (Snaclec lebecin subunit alpha): located in, EXP PMID:24814013
- P83255: located in, EXP PMID:10962108
- P84038 (Snaclec lebecetin subunit alpha): located in, EXP PMID:14499586
- Q7LZ09 (Lebetin-2-alpha): located in, EXP PMID:8769304
- C0HKZ7 (Snaclec macrovipecetin subunit beta): located in, EXP PMID:29196192
- C0HKZ6 (Snaclec macrovipecetin subunit alpha): located in, EXP PMID:29196192
- P25428: located in, IDA PMID:19463841
- Q3BK14 (Disintegrin lebestatin): located in, EXP PMID:16200076; located in, EXP PMID:16206329
- P84037 (Snaclec lebecetin subunit beta): located in, EXP PMID:14499586
- P82475 (Snake venom vascular endothelial growth factor toxin ICPP): located in, EXP PMID:12021274; located in, EXP PMID:10652214

membrane (cellular component, GO:0016020)
- W8EFS0: located in, ISS
